Organism: Homo sapiens
Source: Harmonizome dataset DisGeNET Gene-Disease Associations
Set type: disease
Association: gene-disease associations curated from genetic association studies
Measurement: genetic association by data aggregation from genome-wide association and other genetic association studies

Genes (42):
- SNRK (SNF related kinase)
- ALPK1 (alpha kinase 1)
- RYK (receptor like tyrosine kinase)
- WNK4 (WNK lysine deficient protein kinase 4)
- HCK (HCK proto-oncogene, Src family tyrosine kinase)
- MATK (megakaryocyte-associated tyrosine kinase)
- RPS6KB2 (ribosomal protein S6 kinase B2)
- MRPS22 (mitochondrial ribosomal protein S22)
- IMP3 (IMP U3 small nucleolar ribonucleoprotein 3)
- ALK (ALK receptor tyrosine kinase)
- WEE2 (WEE2 oocyte meiosis inhibiting kinase)
- LMTK1 (lemur tail kinase 1)
- PAX8 (paired box 8)
- CD44 (CD44 molecule (IN blood group))
- MTOR (mechanistic target of rapamycin kinase)
- TTN (titin)
- ABCB1 (ATP binding cassette subfamily B member 1)
- NRBP1 (nuclear receptor binding protein 1)
- TNK2 (tyrosine kinase non receptor 2)
- DAPK3 (death associated protein kinase 3)
- MELK (maternal embryonic leucine zipper kinase)
- MAST2 (microtubule associated serine/threonine kinase 2)
- MYLK (myosin light chain kinase)
- MAP3K14 (mitogen-activated protein kinase kinase kinase 14)
- CDKL2 (cyclin dependent kinase like 2)
- TP53 (tumor protein p53)
- ROR1 (ROR family WNT receptor 1)
- SPEG (striated muscle enriched protein kinase)
- SBK1 (SH3 domain binding kinase 1)
- KRAS (KRas proto-oncogene, GTPase)
- MYO3A (myosin IIIA)
- ERBB3 (erb-b2 receptor tyrosine kinase 3)
- TRRAP (transformation/transcription domain associated protein)
- TBC1D9 (TBC1 domain family member 9)
- EPHB6 (EPH receptor B6)
- RPS6KC1 (ribosomal protein S6 kinase C1)
- NEK10 (NIMA related kinase 10)
- CDK14 (cyclin dependent kinase 14)
- LRRK2 (leucine rich repeat kinase 2)
- CDX2 (caudal type homeobox 2)
- HOXD3 (homeobox D3)
- ULK1 (unc-51 like autophagy activating kinase 1)

Gene list: Ovarian Mucinous Adenocarcinoma
Link: https://www.disgenet.org/browser/0/1/0/C1335167
